Organism: Homo sapiens
Source: Enrichr library lncHUB lncRNA Co-Expression
Set type: genes whose expression correlates most with the named gene across public RNA-seq samples
Resource: https://amp.pharm.mssm.edu/lnchub/

Genes (100):
HOXB13, RNF32, GARIN5A, ZNHIT1, THNSL1, STYXL1, C2orf68, SMCO4, FMC1, BUD23, PPP1R35, EXOSC5, GET4, RNF5, TSPYL5, PDE9A, NCBP2AS2, NAXE, NDUFA7, SYNE4, KLK3, CNBD2, TMUB1, MRPS26, CUTA,
MDH2, COX7A2L, C8orf82, SMIM26, THAP8, MRPS33, CSTF1, SDHAF1, PRKCSH, ZP3, APRT, NSUN5, FASTK, DXO, TMEM60, PRAC2, FAAH, CBFA2T2, SFT2D3, ZNF599, UFSP1, JMJD4, MOSPD3, NHLRC1, SND1,
CLDN3, NMRAL1, SCAND1, REPIN1, ENTPD6, ARF5, AHCY, TMEM161A, SLC35H1, GCC1, OAZ3, RAB3B, C2CD4D, MTG2, ZNF212, ARHGEF33, ALKBH7, ZNF511, BOLA1, ZNF775, TIMM17B, C19orf48P, THAP4, PARS2, POLR2J,
ACTR3B, TRAPPC6A, ZNF777, HENMT1, SWSAP1, PTRHD1, UQCC6, SAMD10, ZNF783, PRAC1, MRPS24, NECAB3, AGBL5, ABHD11, ATP5MF-PTCD1, DNAJC30, PEX10, UCKL1, LRRC61, URGCP-MRPS24, GLB1L2, SLC2A4RG, RPL37A, CENPBD1P, NME4

Gene set: LINC01006
